Organism: Homo sapiens
Source: Harmonizome dataset HMDB Metabolites of Enzymes
Set type: metabolite
Association: protein-metabolite associations by manual literature curation
Measurement: association by literature curation

Genes (34):
APOA1, APOA4, APOA5, APOB, APOC3, APOE, CD36, CEL, CES1, CETP, CPT1A, CPT1B, CPT2, DGAT1, DGAT2, LIPA, LIPC, LIPE, LIPF, LIPG, LPL, MGLL, MOGAT1, MOGAT2, MOGAT3,
MTTP, P4HB, PLB1, PNLIP, PNLIPRP1, PNLIPRP2, PNPLA3, PNPLA4, SLC27A1

Gene list: TG(22:1(13Z)/o-18:0/22:6(4Z,7Z,10Z,13Z,16Z,19Z))
Link: http://www.hmdb.ca/metabolites/HMDB51916
